Gene list: normal
Species: Homo sapiens
Database: Harmonizome dataset GeneRIF Biological Term Annotations
Set type: biological term
Association: gene-biological term associations from literature-supported statements describing functions of genes
Measurement: association by literature curation

Genes (2826):
SYVN1, HS6ST1, PLA2G10, RAMP1, CGB3, FADS2, DLGAP1, S100A6, DBN1, CDKN1C, SELPLG, PLEK, VCAM1, AOX1, BHLHE41, CRLF2, GPD1L, TRAPPC2, BUB1B, RORC, SOX9, TRIM37, DLC1, PRKACB, AZF1,
MIR34B, EFNB3, IL21, RUNX1, UROS, MCOLN1, PTGDS, RAI1, GRK5, NR1H3, MBD5, CELF1, SCN2A, AKR7A2, SMAD2, SCEL, CDK7, SOD3, NKX2-1, NPAT, ESRRB, SPP1, RIOK3, ECRG4, GSTM3,
DNM1L, LPP, ACKR3, SLC16A4, MRE11, ENTPD3, TSHR, MYD88, BMAL1, KDM6B, GRM5, MIR103A1, GNRHR, PIK3C3, SOSTDC1, IGFBP1, LRG1, CYP1A1, ST14, PRDX1, GNAS, CD3E, NUMB, ATM, FRA11A,
PTX3, ACACA, PLA2G7, BSN, KITLG, TGM4, BIRC5, FXYD5, ROMO1, CBX7, FBXL22, PRDX5, HBA1, FCER2, STAR, PDCD5, ANXA1, MIR375, HOXA10, MIR130B, B2M, SERPINA1, ITGA4, S100A8, HSP90AB1,
BIRC6, KRT10, HBEGF, NOS1, RRM2B, LYVE1, KCNC2, NCF1, RPS6KA6, IL18, HSD11B1, MIR657, GPX1, CEBPB, SLC25A19, UTS2, SLC2A1, ID4, OXTR, TRABD2A, RAD50, TP53I3, MLH1, XPO5, MUC2,
PKP3, FZD1, POLB, GRM1, CENPA, KLF5, WNT7B, DAB2IP, HESX1, SEL1L, SIM2, PRKAR1A, CD247, SPA17, CCL22, MANF, RGS9BP, ZBTB7B, GNB3, TTF1, MEPE, COL1A2, PTGIR, UGT2B7, MX2,
BTG3, HTR2C, GNB1, C1GALT1C1, TEAD4, ITPR2, HPRT1, POLG, PTGES, DNMT3A, STMN3, NPHS2, SOD1, TBXA2R, PARVB, ALDH3A1, XIAP, GLRA2, CYP2E1, CTCFL, FABP5, CR1, AQP4, MCM7, CD80,
ERBB2, TLR2, WNT3, CMKLR2, IHH, GAS5, PLA2G2A, COQ10A, CTSB, H2AZ1, COMMD1, CXCL2, ABCC2, NUP88, DYNC1LI2, OPRM1, FKBP6, RAB7B, AQP5, SOST, KRT12, ABCC8, MCAM, DDR2, MAP4,
GCSAM, TMSB4X, APOD, COL5A1, TSPAN7, GJB2, LCP2, CD151, NPR3, KRT17, NFAT5, ITGA7, VSIG1, WDR19, TSPY1, TGM1, POLA1, VEGFC, MIR137, SLC17A7, DUSP3, ALDH1B1, STOML2, SLC15A1, E2F6,
MC1R, IDS, STXBP5, MYH10, SLC32A1, ELF3, NR1H4, CLCN5, HOXA9, MIR34C, GP9, FABP7, CCR3, NAGS, PLK1, SERPINB4, WIF1, DNMT1, PAX5, B3GAT1, FCN2, STX16, AKR1C3, GLP1R, AICDA,
PTH, MEN1, ALX3, LGALS9, MECOM, BTK, HNF1B, TPPP, NODAL, CD79B, TRAF3, SRD5A1, HSP90AA1, MAL, H4C16, OBSL1, CD3D, MSX1, CYB561, RS1, PPID, PROZ, ERBB4, EPHX1, CTSG,
CHGA, STIL, LOX, CD34, IL3, TERT, GDF5, NASP, ARID3B, PTPRR, CASZ1, DNTT, CYP1B1, CREB1, RAP1A, IDUA, RSAD2, CYP2C9, SEC31A, PTGFR, GABPB1, SPN, NR2F2, CYP2D6, HOXB2,
UCN, CSF1, SLC2A4, HSD11B2, CREB3L1, LEPR, ABCB4, YAP1, PIAS4, FCN3, C9orf72, FDPS, KCNMA1, LNPEP, ADAMTS4, COL16A1, YBX1, NCOR1, F9, NR4A2, SOX2, SPINK5, RBP4, FOXL2, TNFRSF6B,
DKK1, BDKRB2, PRNP, MSI2, RPH3A, AKT2, POU4F3, GPX4, ICAM1, GBA1, SLC25A4, HOXD1, TTN, LHFPL5, GPER1, SIX3, ITGB6, CTSS, GADD45A, PTK2, CDH6, NEURL4, PRKAB1, LAMC1, SERPING1,
CALCR, AKAP13, MYO6, INPPL1, ENO2, CHST3, KIR2DL1, NOX5, NR2E3, HOPX, COPS5, PEG10, DPP4, ESR1, ALOXE3, FLCN, MIR196A2, SLC7A9, PIWIL1, GAPDH, KCNJ11, RAMP3, TMPRSS6, PPM1A, CD79A,
KDM5B, HNF4A, ADA, MIR135B, WT1, GHRL, OLR1, KCNH2, HTR4, ASAH2, FDCSP, PARP1, ATXN2, DES, PRRC2C, ELK1, LACRT, SLC25A5, RHOC, FOXJ1, APOL1, ABHD6, MTAP, GRIN2C, KCTD8,
IL1A, DMP1, FGFR4, ATP2B2, GSS, TRPV4, GRIA2, UCP2, SBDS, SCARB1, IL4, FOSL1, MIR30A, MIR330, IRF7, HSPA1A, NOX1, ADIPOR1, RET, AIF1, LDLRAP1, P2RX4, GJA4, MMP2, H1-0,
TPH2, TNFRSF10A, MT2A, PAX6, BEST1, PTPA, BLMH, DHX32, DNM1, FKBP5, FYN, FSTL3, CEACAM6, NOTCH3, ESRRA, CEP55, MUTYH, APOM, RNF139, TFF2, CALHM1, GCRG224, TNC, CYBA, BCOR,
DYNC1LI1, ADCYAP1, PAX2, BCL2L15, CCNA2, ALPK2, RELA, CHRNA5, BRCA2, FASN, SLCO5A1, PGR, TIGIT, SPTBN2, CD83, BAK1, PRDX2, BSG, REG3A, TCF7L1, CHI3L1, ERAP1, PTGER4, SSB, GATA3,
PRDM2, SLC26A5, SRSF2, NACC1, IL10RB, SGPP1, KLRK1, IFNA2, SCG2, OCLN, AKT3, IL24, POLG2, PRKCI, ARL2BP, FGF7, BAALC, ATP2A1, MBL2, F11, SMN1, FHL2, APOBEC1, SNAI1, CRY2,
PDE7B, CCR9, MYCBP, FOLR1, GDF15, SH3GLB1, PLD1, EDNRA, CD44, HMGA1, IL13RA2, CDC25B, HTRA1, BRCA1, BRMS1, SSTR5, PCDH15, MIR106B, PPIA, PTP4A1, PGF, CLCN3, PTEN, SKIL, RASSF1,
FTO, IL33, DCLRE1C, PAWR, F3, KCNA1, SELP, ADAM28, AOC3, RNF113A, SLIT2, TARBP2, POU4F1, NEUROG2, LIG4, AFF2, PF4, POU5F1, LMO2, ANGPT2, KIF2C, PMP22, GRIN2B, REN, GLRX5,
BLOC1S2, CERS6, MMP14, TNNT1, SUPT16H, TNK2, LIN28A, PTBP2, ANGPTL3, ALX4, CADM1, NONO, CYP2W1, CAVIN1, SULF2, SARNP, TRPC1, SFTPD, BTRC, MAP2K1, AQP10, GRK2, PAK1, SERPINE1, SLC12A3,
GKN1, LGALS1, NTSR2, NPHS1, DKK3, LGI1, SLIT3, ASAH1, PPP1R15A, SERPINA7, GSTP1, PTGER3, ADAM15, SLC10A2, ATR, MST1R, IL6, FERMT2, XPC, TRB, CHKA, DOCK2, DYRK1B, MIR20A, FST,
ITGA3, ZEB2, EN2, TNMD, ADAM12, PKM, PHOX2B, FUT6, TTK, UNC5B, UTP14C, FAM162A, CXCR2, HLA-DRB1, BCL7A, COIL, CALCA, CKAP2, VKORC1, VIPR1, AGXT, HAP1, PROM1, RAN, PEX10,
CLDN1, C1S, EFEMP1, BCAN, ERBB3, SOCS1, GLRA1, CCL8, IQGAP1, CSF2RB, ELAVL1, MED19, GSN, KMT2D, PER1, ACADS, ADARB1, BIRC7, ACKR1, PKLR, CLOCK, VAMP1, ATOH1, MIR520D, RPL11,
CYP17A1, TOX2, CAT, TERC, ATP12A, DDX43, CYB5R3, CP, PRPH, MAPT, ANG, CXCL1, GREM1, IL2RG, HLA-G, RPS6KA3, LPA, IKZF1, GPX2, LIPA, PPM1B, PATZ1, CA9, SEMA4D, EPCAM,
ING2, CA2, SFRP2, CD74, DAO, PIM2, APOE, SMAD4, HAS3, CALB1, ITGA8, DDX3X, IRS1, CTH, SIRT1, TNFRSF13C, TFF3, CYGB, TRPM8, BGLAP, ITGA5, PBRM1, DHX9, SORCS3, SMURF1,
NTRK2, CTNNB1, SLC1A3, MIR196A1, SRC, FTH1, ARRB2, SMAD3, KDR, PTP4A2, ACTN4, FABP4, HRAS, CYP2S1, SERPINA6, RB1, BAP1, ORC2, ENPP2, WNT3A, VIP, DMD, IL7R, TBCE, FCN1,
POLK, PECAM1, AGTR2, FOXC2, MIR638, ITGB3, EHMT1, CD2, ALDH2, SERPINA3, KLK6, MIR185, ALOX15B, JUNB, EFNA1, GPRC5A, MED22, ALPL, SEC24B, CRNN, WNT10A, LMNB1, CTHRC1, PPBPP1, KRT20,
WNT16, MIR211, SCNN1A, EZR, KIF23, H2AX, TAL1, ATG5, CDH3, IVL, F5, FKRP, SIM1, RHOB, CACYBP, CRYBB1, NRP1, IKBKE, NAPSA, NFKB1, TXNRD1, DDX39A, MET, PROCR, AGR2,
SLC29A1, DHCR24, FPR1, ENDOV, MAP3K2, TBX1, SLA, MIR106A, TFDP1, TH, MMP7, IPO13, KDM5A, CCNA1, CDHR1, GFAP, PROS1, BCL2L1, TGFB2, SAFB, ATXN7, CD28, MIR27B, GATA4, RETREG1,
KIT, ITPR1, WNT2, KDSR, JAZF1, SIGLEC7, IL11, LEPQTL1, DSG2, BID, MEF2A, DACH1, IFI27, PDPN, VASP, SLPI, ZAP70, KLK14, CCNB2, JAM3, CPT1A, ANGPT1, NQO1, CTSD, MIR200C,
RBPMS2, JAG1, SLC6A4, HNRNPA1, CCKBR, PSPH, DLX3, TNFRSF8, EPHB4, RBFOX2, MIR29A, IL7, DPPA2, GLUL, MUC1, SUV39H1, CCN3, IL16, TMEM97, ABCG2, DEFB103B, MYOC, COL18A1, KLK7, FCGBP,
TRG, PLXNB1, TWNK, PRKCQ, AXL, TMEM184C, VSX1, DDC, PPP1R12A, MAGEA4, TOX4, NDUFA13, POMT2, COCH, PARK7, PEBP1, RUNX1T1, VWF, EGFR, GHSR, IFNG, SLAMF1, TAC3, DCTN1, SLC16A1,
P2RX7, MFN2, SPINT2, VDR, MASP1, KAT7, HOXA5, IRF8, TST, CACNA2D3, PDE11A, MIR125B1, LGALS13, MBP, DLEC1, PPARA, RHCG, GH2, TPI1, ADIPOR2, RASA1, MIR125B2, KRT7, MCM2, PBX1,
IDH1, ASNSD1, ST6GALNAC6, KIF14, E2F1, CRYBB2, NKX2-2, ASB10, SYNC, PTGS1, ING1, SAMD1, STIP1, CACNA1C, GAB3, HDAC6, KIF3A, NOG, UNC45A, LAMA3, KCNN2, NR5A1, PLXND1, YPEL3, MRGPRX3,
MAPK8, TGFB3, PHPT1, PSEN1, HSPB8, MKI67, HTRA2, FAM20A, ATF1, UBE2I, ITGA2, PLCG1, PDCD6, GP1BA, NR5A2, FBXO47, AMFR, PRKDC, MYC, POU2AF1, GPSM2, CYP27B1, SMTN, PNLIP, SIAH1,
NAT1, MATN2, APTX, TIMP2, CAGE1, PLCD1, CKM, BNIP3, MIR146A, HMGA2, PKIB, WNT9A, ZFP36, TDP2, KMT2A, ATCAY, PLAC1, AQP3, EIF2AK2, PER2, CBFB, GH1, CHRM2, EN1, HK1,
DYM, LIPE, IGLC1, TACR3, HACD1, NR1I2, CSF2, CTNNBIP1, TNFRSF4, CASR, STK11, TMEM132D, LIMS1, FBN1, CYBB, PER3, HSPA6, JARID2, FANCG, WNT5B, IFNL1, CD3G, REST, ROCK1, OTOF,
CLDN7, ACE, KRT15, UGT1A, CNDP2, SIX2, ABO, HSF1, CFLAR, CD72, TRIB3, HEY1, ACAN, TFPI2, MAP1LC3B, TAF7, EXOG, AXIN2, NTS, CCR1, GATA1, ZP1, CDKN2A, LRPPRC, S100A2,
TRPV6, SPINT1, CALR, SERPINF1, TRD, GJA1, JUN, AIM2, COL4A3, SLC45A3, IL20, HDAC2, OLFM4, CCNT1, CCL3, KCNK17, HMOX1, DISC1, DDIT4, PGD, MBNL1, GSDME, ADAM9, PUM1, ADGRA3,
STMN1, JAK2, RARA, IL13RA1, SERPINB13, NEFL, PIBF1, TK1, CREB3L3, SPRR3, LHX8, TTR, MIR181A1, HSPA9, DNAH11, CNMD, THRB, POLR2F, JAK3, PIM1, IGF2BP1, EBAG9, SSTR2, SULT2B1, SYK,
DNAH5, NOS1AP, SLC22A6, VTCN1, FBXO11, LGR5, HPGD, IL2RA, COL11A2, XPA, CDC7, SCT, ALCAM, SFRP5, ARMS2, TNFSF12, COL1A1, VSNL1, WNT10B, SOCS2, MMP8, MTHFR, INPP5D, IGHE, FOXP4,
PDIA2, BCL2, BRIP1, CD209, GP1BB, SLC24A5, GRIN1, GPSM1, TRAF6, PIK3R1, MUC5AC, ALOX15, ACTG1, FBXW7, CLN3, PADI2, LASP1, RXRA, SLC6A3, DRD3, EMB, MIR21, FGG, ALOX12B, TNFRSF10D,
CPAP, HNF1A-AS1, RPL5, CD40, RDH5, CD68, CCL7, HES5, CUL3, MTRR, GCH1, PTBP1, MAP2K3, TOPBP1, ETV7, SOX6, IL6ST, TNFAIP8, PLCB2, CYP19A1, TM6SF2, NBL1, HAS1, WNT7A, PDGFRB,
HTR3A, ACADM, CIDEC, AURKA, FERMT1, SELENBP1, FGF23, GATM, LIF, CALB2, LCMT1, SLC30A8, CLDN2, TEK, IRAK4, CHAF1A, JAK1, DAPK1, ENAH, NXPH1, TNFRSF14, AGPAT2, ITGB8, CFL1, SRD5A2,
GLA, CDK5, CXADR, ZBTB16, DSC2, SPRR1B, SOX10, STK25, RARB, TRMU, ESPL1, PLEC, SFN, MCL1, RUVBL1, MT-CO2, CD8A, MASP2, SCGB1A1, AGT, RBBP8, CDC37, DDX4, PLAGL1, MDK,
EP300, CALD1, HSP90B1, COX4I1, GFRA1, PDCD1, COLEC12, USP16, MIR33A, WDR77, EIF3F, SEPTIN1, MAP3K10, ITLN1, MLLT10, TLR4, RXRG, S1PR5, KLK5, FAS, OSTM1, TKTL1, MTSS1, HSPD1, HYAL3,
EGR1, AHR, AVP, SLC34A2, MDM4, TFEB, OGN, POMT1, SCN8A, CRYAB, PRKAG2, CNBP, WWC1, CRB1, BMP5, AQP1, BMP4, ADRB2, FANCL, TGM2, CCNG1, KLF9, SHH, ZFP42, LMX1A,
RYR2, TPD52, CTCF, VENTX, SLC28A1, MIR506, HDC, HAND1, RHBDF2, PAGE4, TFAP2A, DPYD, RHD, FAM20C, EIF4E, CD46, CD86, CKS2, TDRD7, HOXA13, PCMT1, OXT, ADM2, SGK1, THPO,
IDO1, IL6R, ATXN3, CUL7, SERBP1, STEAP2, AMY1A, CLEC10A, CDC73, TERF2, MSMB, NDRG1, MME, HBE1, TGFA, SCRIB, CGA, ADAM19, RHBG, SLITRK6, MMP3, MC4R, APP, GHRH, MIR17HG,
NPC2, NPC1, FLT1, SMN2, MIR130A, LHX4, MIR223, LCP1, ARG1, ROBO1, GNRH1, DICER1, CPS1, A2M, BAD, MEIS2, LTO1, CDH23, SLC40A1, GC, NEURL1, KATNB1, TTPA, MAP1LC3A, NPPB,
PEX7, PCNA, ZFAS1, ADAMTS1, IL1B, WIPF1, EZH2, CCL2, MPL, FNTB, BMP7, PLA2G3, BPIFA1, SUMO1, NKX6-1, U2AF1, PLD2, HCRTR2, CYP2A6, TF, CASP9, EWSR1, CNDP1, TBK1, CACNA1A,
NR0B2, CEBPA, VLDLR, IFI16, GSTT1, RNASE2, CDC6, GPR143, GSK3B, PRLR, MAST4, KRT19, MIR24-1, CXCR6, BAG3, TCAP, TNIP1, CDK3, SF1, LPAR3, PLG, HCLS1, NCAM1, RIOX2, PNPLA3,
CFH, NMBR, ABCA1, CASP1, TP53, CAV3, TPH1, ID2, TGIF1, MIR9-1, PHGDH, NR4A1, SGCB, ADCYAP1R1, SLC16A7, INPP4B, SRBD1, TOB1, MIR143, SP1, LMO1, DAZ1, POR, CASP7, ASAP1,
UCHL1, TUBB3, G6PC3, IL18BP, NES, CHUK, MT1A, MN1, CDK1, CTLA4, MT-ND1, DNM3, OPTN, MUC13, CHRNA4, ERCC2, MSH5, SLC5A8, IGFALS, CCL19, PDIA3, IL12A, ADM, EPO, TAOK1,
ERCC6, SLC17A6, AGER, ALOX12, CCN6, KATNAL1, CTTN, FDX1, SLC5A1, B4GALNT2, KLK10, CYP2C19, LDLR, CD4, RAC2, NLRP7, KCNA2, C1QTNF1, XRCC5, GLIPR1, CCL4, CHRNA9, GATAD1, PID1, PPARG,
SLC26A4, TPO, TUB, MUC16, NMB, HES1, VEGFB, SCYL2, NGFR, LARGE1, HSD3B2, MAP2K6, HPSE, CRYGD, CHMP2B, OCA2, TNFRSF10B, RECQL4, CXCL3, SKP2, MAPK14, S100A10, NR3C1, EDNRB, TNFRSF11B,
KLK12, INHBE, CCND3, WASF3, MMP10, FGB, RAE1, NCOA2, RRAS, LUM, MIR150, FCGR2A, PKP2, CASQ1, DEFA1A3, GGT1, KLF6, PTPN6, RARRES2, WFDC2, S100P, LMO4, RTN3, TOX3, FGFR2,
PLCD3, IGF2BP3, NPPC, IKBKG, CYP21A2, XPO1, DCX, SELENOP, SCN1A, C3, CAV2, ST2, NPM1, ALDH1A3, FAM111A, HRG, APEX1, NUCB2, BDKRB1, NOS2, CLPTM1L, IMMT, DRD1, CD82, LRAT,
ERCC1, ANXA3, C1orf56, HMMR, NECTIN4, FBXO32, BBC3, PRKCZ, FGFRL1, SLC9A1, PTPN11, KNG1, CCL17, CYP26B1, IL32, TSN, GEMIN2, LGALS8, CYP4F2, RBX1, RAP1B, PTPN5, RGS4, HDAC1, COL4A4,
SCNN1B, ITPR3, BANF1, FSHR, LOXL1, NBN, HIC1, PCYT1A, CCK, CIITA, PDS5B, RBMX, TNFSF13B, SCN1B, SLC29A3, SOX4, CCDC8, WNT5A, PHEX, SFTPA1, PHB1, LY96, BECN1, MYH2, FCER1G,
TCF7L2, CCL21, TTBK2, HEXB, TWIST1, CD200, THBS1, CXCL11, IL17C, CTNND1, LOC100128356, PITX1, HSPG2, KDM6A, MTDH, KRT8, CNR1, H19, KLC1, CLEC4M, LOXL2, RIPK3, PRKX, JDP2, BCAR1,
CD96, TNFRSF12A, CDX2, F8, SYNPO2, TOX, RAPGEF1, PRG4, NUP62, TRAP1, TRIM29, ILK, SLC19A1, ATP7B, IKBKB, AHSG, TNFRSF10C, CDK2, MIR19A, CD47, MYB, ROR2, CASP6, PRMT1, KNL1,
SENP1, XAF1, S100A4, CASP14, TREX1, MIR103A2, E2F4, SOHLH1, AQP2, ATP2B4, CCND1, IL15, HBB, HK2, GPR50, PDGFD, KLK4, CCS, CENPH, IGF1R, GPX3, TYMS, ABCD1, GFI1B, STAT3,
LEFTY1, HAVCR2, RBBP9, CDKN2B, CD40LG, IGF1, PELP1, CCL11, CSF3, LCN2, RBBP7, ALDH1A1, IL2, CHEK1, CSNK2A1, TNFRSF9, HBG2, NME2, XAGE1B, IRS2, IL17A, PANX1, CUL2, LONP1, SERPINB2,
C3AR1, CXCL10, ADRB3, CAPG, SURF1, KRAS, HIP1, TSNAX, ESM1, RYR1, PADI1, IDH3A, IL1RN, CCL20, CYP4B1, S100A7A, HLA-DQB1, RUNX2, TPM2, MECP2, HTR2A, NOX4, COG7, FOXM1, SEC23A,
CNTNAP2, CCL18, SDC3, PTHLH, SFTPB, ANKH, YY1, UGDH, DUSP5, SLC4A4, CKB, PRKCH, FANCD2, ANKRD2, INHA, FXN, ASCL1, SLCO3A1, ADHFE1, EFNA5, NKX3-1, VANGL1, TTC3, WSB1, CXCL16,
MAPK9, PABPN1, TMEM43, RAC1, MEDAG, KLK3, CTNNA3, SPI1, UMPS, DNAJB2, TLR5, HOXA1, CHIT1, F7, SLC25A1, E2F5, FOS, OGFR, CALML5, STX1A, THBS2, NCR2, IL1R2, PPARD, RPSA,
PAX3, IL31RA, CD14, FUS, IKZF2, MAGEA1, STAT5B, SMARCB1, FEV, STS, PMS2, CXCL12, SDC1, IL17RB, NOS3, STK11IP, SPINK1, KLF11, MIR155, XRCC1, CCDC6, STUB1, CASP8, EGLN1, TGFB1,
APOA5, VEGFA, DSC3, VANGL2, KEAP1, KRT1, XRCC6, IRF5, ATF2, PRKCA, NTN4, F13A1, MT-CO3, CTAG1B, GATA2, NHERF1, FGF2, BHLHE40, ADAMTS12, PALB2, RPE65, FABP2, CLDN3, VCP, ADAM17,
CELSR1, AHCY, PEMT, YBX2, SLC22A13, CTSK, IL9, BMP2, ENTPD1, NFKBIA, ABCC4, MSH2, SEPTIN7, ING4, PCSK1, LTC4S, DOT1L, MYO7A, SETD2, PAK6, MFGE8, ETV6, UNC93A, ST3GAL5, LHCGR,
CX3CR1, AMELX, TOP1, PIK3CA, VEGFD, TJP2, TMEM176B, AKT1, CDKN1A, GUCD1, YEATS4, WWOX, GNL3, TGFBR3, SALL4, PINK1, PKD2, CIRBP, HOXB13, RBM5, CASP2, OLIG2, LAMP2, TP53BP2, PAEP,
BIRC2, PSCA, ADD2, IDH2, FKTN, BBS1, SATB1, CCND2, FASLG, TFAM, ITGB1, BMP15, MIR573, CRISP1, RPS19, PRKACA, GRN, TSHB, NPPA, RELN, MIR98, SERPINH1, COL2A1, DDX11, NAPSB,
KL, CDKN1B, MBTPS1, PPP3CC, GFI1, ADGRB1, TBXAS1, CAV1, CASP8AP2, CA13, PML, MIR31, GSTA1, SNAI2, SORT1, ENG, NOD2, P4HA2, TLR9, CHRD, CD276, APLN, NFE2L2, GAL, IL23A,
LRRC4, GIPR, LAMB3, ARG2, RXFP1, ERN1, AFP, EPHA1, VIPR2, GPT, RAB13, CRYBA1, TCEAL1, AMACR, ADAM10, SLC2A3, HIPK2, VCAN, NUDCD1, FBXO5, RNASE3, CDC25A, HCRT, NR0B1, NIPAL4,
NAMPT, CYP3A5, GLS, HDGF, PRKN, ID1, AMH, TIMP3, PRAME, CXCR4, SLCO2B1, CLIP1, ATG12, RPS6KB1, CD1C, IFITM3, PYCARD, HOTAIR, PPP1R1B, DSG1, TIMM23, PIGA, C1QBP, TLE1, JAG2,
DNMT3B, MIR203A, KRT18, DOP1B, EFNB1, PDGFRA, MIR198, IRF3, HAS2, CCR5, OPA1, BRD2, NOB1, THY1, HDAC4, CIP2A, PEA15, HSD3B1, TRA2B, CARTPT, ENO1, DIABLO, MIR182, F2, TBP,
PRKAA1, AKR1C1, UEVLD, PSAP, IL11RA, ATP7A, CLDN5, GNRH2, NLRP3, S100A11, SIRT6, DMBT1, RETN, CD59, EPOR, HRH1, USP36, ABCC6, SMO, SETDB1, GRPR, IL1RAPL1, SMARCA1, NPY, SOX7,
MUC5B, MXD1, MIR147B, LCK, FGFR1, PLAUR, FLT4, DEFB4A, SPTAN1, TPBG, MLYCD, TRPC6, POU2F1, AREG, SULT1E1, PRINS, IL3RA, CCM2, CXCL8, JUP, SLC3A1, MICB, COMT, PAFAH1B1, FOXF1,
ARHGAP5, LRRK2, PRDX3, GPLD1, FMR1, DLX5, SSTR3, ACP3, MYO1A, SELENON, TGFBR2, SMUG1, LILRB2, RANBP1, NAIP, DNAJC24, SIGLEC5, TRIM21, HYAL2, KCNE2, TP53BP1, MNAT1, MIP, CCR7, RETSAT,
EEF1A1, DBF4B, CD70, ERAP2, LIN28B, MSN, FGF9, PTTG1, CCL24, PRSS1, HLA-A, SLC5A5, TET2, NUP205, CLDN4, ADAMTS8, EGR3, TOR1A, MMP1, CHM, IGK, PTP4A3, CDCP1, DYSF, MDM2,
CMA1, CALML3, AGAP2, TP63, DDX53, IL12RB2, GCG, GADD45B, DAPK2, TGFBR1, H3-4, RDX, SLC6A6, NUMA1, DCK, FOXO1, ACHE, STAT1, CDH1, ESRRG, MIR378A, TMPRSS2, BOLA3, ORAI1, TFRC,
MAP3K1, CA1, S100A7, ROR1, ERCC5, WNT4, GLI1, F12, BMPR2, CREBBP, SLC9B2, S100B, GYPC, ANKS1B, RLN2, STAT5A, PEX11A, STK24, MFSD2A, ATP1B3, HPCA, GZMB, PRIM1, ZNF423, LPL,
CDC20, SPATA17, ISG15, CHEK2, CD226, CD24, SUZ12, POSTN, IGFBP5, DAG1, EGOT, GJB1, SFMBT1, EGF, TYRP1, MTM1, DSPP, SPINK6, CNGA3, RALA, FOXP3, CD180, NDN, FCGR2B, KDM4C,
CREM, DMPK, KLRC2, GMNN, TPK1, HBD, VPS39, WAS, CCN2, TRPM7, TYR, SERPINA9, CD2AP, PAX8, GABBR1, HRH4, JMY, LLGL2, MIR141, SH2D1A, GRB10, ATP2A2, FHL5, PGAP1, IGFBP7,
RCOR1, FRG1, SRY, ERG, TOP2A, MAP3K5, ESR2, CAMP, PPBP, HOXA@, HSPB1, FHL1, BMPER, SPDEF, ATRX, FLG, SCO2, CSTA, NGF, SULF1, IGFBP2, LTBP1, SNAP25, IL10, PROC,
POLL, ELOVL5, PIAS1, TACSTD2, GRIN2A, DRD4, MIR17, MIR503, TFPI, CYP11A1, NOP53, CHRNA7, MYH9, SLC2A9, NRAS, NDRG2, BMI1, TMEM185A, HMGB1, TK2, NPFFR1, KDM1A, NCOA1, CERS2, KAT5,
WRN, PICALM, MMAB, HYOU1, GJC1, NR1I3, DDAH1, GSTM1, CXXC5, SSTR1, DDIT3, SHC3, CCL27, DBH, CDK6, IKZF3, GCK, MT3, FCGRT, CA12, PKP1, TIMP1, IDE, BCHE, TLR3,
NOD1, KLF1, HPR, FURIN, DAB2, LEP, AGTR1, GOLM1, FADD, HLX, EIF2AK1, DIO3, NTRK1, PROK1, AURKB, TNFSF13, CCN1, FGFR3, CAPN1, CLIC2, TNFSF11, PRKCE, ALOX5, ODF2, LPAR1,
PBK, DIO2, SND1, HASPIN, PCP4, GNB5, ABL1, ARHGAP1, MITF, ST13, DLK1, NUP153, KCNIP2, RCBTB2, PTPRJ, CBS, RAF1, POMC, DUOX2, SFRP1, NF1, INSR, ADAM8, NPR2, TIMELESS,
FOLH1, KISS1, NTSR1, SEC23IP, SP4, IFT46, MAP3K7, APOA4, RASGRF1, CHIA, SAA1, AKR1C2, RYR3, NOTCH4, KCND3, SLC22A11, EPHA3, TSPO, CD163, HBA2, CX3CL1, INS, ADAMTS18, CACNA1F, SYP,
MGP, ELANE, YTHDC1, ACAT2, PRKCB, MUC4, SERPINC1, PHLPP1, ITGAV, CD9, EFNB2, ERRFI1, MMP24, KLHL9, RASSF2, PRDX6, TNNT2, GATA6, TP73, AKAP9, CRP, MMP9, SOCS3, NOTCH2, ATP6V0A4,
BDNF, DGKH, CXCR3, HAVCR1, KCNH1, BIRC3, SGCA, TBC1D4, SLC7A5, BAX, HMGN2P46, POLH, FLNA, NR3C2, LMNA, DTNBP1, LRP5, LTF, LAPTM4B, ATP6V1C1, SPECC1L, KPNB1, MIRLET7A1, ANTXR1, RAB27A,
POU1F1, COL4A1, CFTR, MGMT, ZP3, ACTN1, MALT1, CYP27A1, SLC34A3, PRKAA2, NCS1, ZAR1, MDC1, LPIN1, MAPK1, TLR10, PABPC4, BCR, SCN9A, RECQL, ZNF582, TRPM1, COL17A1, MIR142, PTGS2,
BPI, MAT2B, INHBA, CRHR2, CXCR1, AR, FAM107A, HSPA4, RRN3, TRIM63, MICA, DROSHA, INSL3, IGF2BP2, PGRMC1, MACC1, CASQ2, CD55, PKHD1, PTH1R, GIPC1, CTF1, SSRP1, FGF21, STARD7,
LTBP2, C1QA, EPHA2, KCNQ1OT1, RACK1, MAOA, MEIS1, PRODH, BTLA, ITGA2B, MTOR, PRDM1, EXOC5, PPP3R1, HNRNPA2B1, BMPR1A, ZEB1, SMAD7, ADCY10, CEACAM1, ELN, LMNB2, XDH, ADIPOQ, SELE,
MYOD1, APOA1, HLA-B, GNMT, GJB6, MAD2L1, FNDC5, RUNX3, PLXNA1, ANKRD30A, GKN2, SFTPC, IL12B, CDA, CDK2AP1, RMI1, MAOB, BLM, BTG2, ADAM22, CCP110, F10, MIR206, RHOA, MALAT1,
GLI3, LDHD, NANOGP8, CMKLR1, DSEL, FOXC1, IL13, PON1, MAMLD1, AQP9, GCNT1, KLF15, FGA, SLC41A1, GAS6, MIR1287, KLK13, PMM2, OSM, GRIA3, SCN5A, SLAMF6, HGF, CTSE, EPB41L3,
PHLDA2, SPOCK2, LGALS3, HTRA3, CACNA1H, BIN1, LAMP1, MORC3, FN1, MVP, LGALS4, CLDN19, SIRT3, CD1A, FLT3, CDK4, HMGCR, NEDD4, TYMP, SLC15A2, CHRM3, HHATL, MAPK3, EPM2A, KCNIP3,
GPNMB, CITED1, SOX11, SERPINB8, DCLK1, CORIN, INHBB, FTL, TNS3, C1QTNF3, ULBP2, PDZK1IP1, L1CAM, ZBTB20, ANXA2, PXN, PI3, CCSER1, PKNOX1, IL17B, MMP20, TIAM2, DOK7, LEF1, ARHGDIA,
TAC1, MSI1, LDOC1, SP3, PAG1, CYP2F1, REG1A, FOXE1, FOXA2, DYNC2I2, MIR494, CDC42, CAPNS1, FOXA1, CRHR1, APAF1, PCSK9, NOTCH1, IGFBP3, UCN3, SST, KDM8, GPC5, DUOX1, LAMB1,
PRKD1, PSMD10, SERPINB5, BLNK, RSU1, ADAMTS13, MSH6, CST3, HHIP, CSF1R, KYAT1, SOX1, PTGER2, G6PD, RALB, MIR212, ZNF260, CDH2, CD36, NME1, ERVW-1, IRF1, WTIP, MPO, ANXA5,
GUCA1A, TGFBI, EPHB2, AUTS2, CDX1, ARF6, TRA, ICAM4, GDNF, KIFAP3, KLF2, MT-ND4, PKD1, ACACB, LAMA1, FABP3, DAB1, TDO2, GHRHR, DIO1, TBX21, PDHA1, SON, CHRFAM7A, PLAT,
CR2, TNFRSF11A, HNRNPD, CASP3, SSUH2, FHIT, MSLN, NRP2, GHR, SNAP23, SLI1, BLCAP, BSCL2, WFDC1, SNCA, GDF9, CYP24A1, TARDBP, RANBP2, TIAM1, S100A9, FSCN1, CEACAM8, CAPRIN1, THBS3,
ORM1, PDS5A, PSMB7, PRL, CYP4V2, FH, IER3, BRAF, EDN1, MIF, CD248, ARHGDIB, PLA2G4A, BACH1, CCNH, HLA-E, PTPRC, ZP2, KLF4, VIM, SCNN1G, BCL6, COL11A1, KLRC1, NEWENTRY,
CD38, NUF2, CDH11, PLCZ1, EPAS1, MIR34A, MBOAT4, PVR, PLA2G5, MEG3, RORA, ADRB1, ADH1C, MMP13, TXN, BACE2, KCNQ1, TUBB4B, VHL, DHRS2, TACR1, ISL1, LYN, DKC1, WNT1,
ABCC3, PYY, ATP2B1, FOXN3, WEE1, CD1B, WDR36, BACE1, LMF1, SYNM, ABCB1, INHBC, ADORA2A, TSC22D1, ATP6V0A1, ZNF468, TMEM176A, AIFM1, ARHGAP45, CD274, MLLT3, SCO1, MLLT11, TNFSF10, PVT1,
MIR96, SOD2, MED1, TJP1, ACTA2, TP53INP1, SLC67A1, PPARGC1A, PSMC3, NUDT6, OGG1, VAV3, ARSB, CD6, MARVELD2, VAV2, HIF1A, ALB, GSR, CYP3A4, TSC2, PDCD4, CLU, NF2, FSHB,
LAMC2, SERPINA12, CCL5, IRAK1, HP, ATXN10, DNAJB6, KISS1R, MIR126, ATP2C1, IFNL3, GDF11, TNFRSF17, POLA2, ABCA4, TNNI3, CCN4, SEC13, EEF1A2, WBP2NL, EI24, FUT4, SLC1A2, TAF7L, HTT,
PAPSS1, FABP1, IGF2, CRYAA, ABCC1, KLF10, LAT2, CETP, MNX1, F13B, VNN1, APC, MMP17, SLC22A4, CEACAM5, BMP1, NANOG, HSPA8, PLAU, GJD2, CCNB1, HFE, MAGEA3, PAPPA, PRSS12,
HAMP, SPARC, CXXC1, GJB3, HSPA5, SLC22A1, TOMM40, PRKCD, MAD1L1, CSK, CDKN2C, STIM1, RHBDD2, ATF3, MAPRE3, HLA-F, MIR122, F2RL1, DRD2, SHC1, AXIN1, PDGFC, FABP6, HNF1A, LSM10,
TNF
